# interleukin-27 binding

Organism: Rattus norvegicus
Source: Gene Ontology annotations
Aspect: molecular function
Evidence codes: ISO sequence orthology

Binding to interleukin-27.

Genes annotated directly (1):
- Il12a (interleukin 12A): enables, ISO

Identifier: GO:0045513
Synonyms: IL-27 binding
Parent terms: is a interleukin-17 binding
